GO term: histone H3K36me3 reader activity
Species: Sus scrofa
Database: Gene Ontology annotations
Description: A histone reader that recognizes a histone H3 trimethylated at lysine 36.
Identifier: GO:0140003
Parent terms: is a histone H3 reader activity
Aspect: molecular function
Evidence codes: IEA electronic annotation

Genes annotated directly: enables, IEA (6):
PHF19, ZCWPW1, ZMYND11, MSH6, MTF2, PHF1
